ZNF69 (zinc finger protein 69)
Homo sapiens, ChEA3 tissue library, hematopoietic

Content: genes co-expressed with the factor in samples of this tissue

Co-expressed genes (300):
SULT1C4, RP11-177B4.1, CHST12, EFCAB3, TMEM266, CCDC90B, FAM228B, KCNH6, ADAMTSL3, RP11-551L14.4, FAM221A, RP11-536C10.3, RBMY2EP, ZNF385D, SYTL2, IRAK2, SLC35E3, RP11-618M23.1, OFD1P10Y, INSL6, AMN1, HYAL4, GSDMA, SAG, YPEL5P1,
PACRG, CP, PMS1, ZNF519, SLC27A5, IGHVII-30-43, CTC-535M15.1, RP11-864N7.1, TRIM73, AL121657.4, MIPOL1, ABCA9, VGLL3, NUBPL, TNFRSF19, STOML1, ACTR3BP2, ST7, ZNF554, LL22NC03-102D1.16, SLC46A1, IHO1, ETFBKMT, CDH7, HHAT,
ZNF471, CYP3A5, LRTOMT, HSD17B1, OR56A5, ZNF429, SPIRE2, CCDC30, RP11-570L14.1, PDZRN3, RP11-606M12.1, KIAA1328, TUBE1, RP11-12A20.7, CEACAM22P, CHAF1B, AZGP1P1, DRC8, ZSWIM1, NME7, KIAA2012, OFD1P6Y, ADAMTS4, KRT8P38, PDCL2,
ZNF385B, ADGRF1, INTU, C4orf36, NWD1, ABCG8, MTCO3P11, FRK, C2orf81, ZFAT, CSPG4P12, RP11-153I24.5, CCDC125, ZC3H12D, MRPS5, RP11-217O12.1, SLC25A53, NR1I3, SCD5, PNLIPRP1, CTB-159G17.3, C15orf40, HNF4G, RP11-111M22.2, LALBA,
TRAPPC13, PCDHB1, ZNF716, DSG3, DNAL1, RP11-747H12.3, CACNB4, RP11-210H10__A.1, CAMK1, MRPS17P1, GLRA3, PTPN3, MYORG, RP5-1000K24.2, HSD17B2, LTO1, BICRA, RPAP2, CTD-2298J14.1, RP1-27O5.3, RP11-111H13.1, SYT13, MALL, MEIOC, TOGARAM2,
COPS7B, KCNA7, KRT8P2, RP11-160N1.11, IFT22, ZNF43, AC008072.1, RP11-365F18.3, CACNA1A, SLC22A25, CACNG8, CIROZ, VDAC2P2, GPR157, ZBTB8B, TLR7, GEMIN6, BPIFB2, AC000367.1, RP11-646I6.3, RP1-8B22.2, ESRRB, PIGP, GPR85, MDS2,
RHBG, SMAGP, TMEM231, GCNT3, RP11-56P9.11, WTIP, ARL10, IFNA7, TRHDE, RP11-744K17.3, TFPI, SLC7A10, GRM8, CTD-2014N11.3, MOCOS, OTOA, RP11-75N20.2, RPP40P1, KCNB1, YME1L1P1, NOPCHAP1, TIGD1, MARK2P17, BARX2, OR5D16,
KRTAP4-3, CHST6, SLIT3, ZNF670-ZNF695, KB-1980E6.2, FTH1P27, CTD-2266L18.1, ACOT11, ZBTB8A, WBP1LP4, PDLIM1P4, PNMA2, COX6CP5, RP6-43L17.2, TEX9, MTND4LP21, NTF6A, RP11-336A10.7, USP9YP30, NEGR1, RP11-536C10.2, SAPCD2P2, FTHL18P, MPLKIP, RP3-437C15.2,
TMEM212, LARP1BP2, KLF8, H2ACP1, TRBV21OR9-2, VWA3A, RP4-560B9.5, RDH16, ZNF486, RP11-28O3.1, PALM2AKAP2, OR6C70, FAM47B, RP11-498E11.2, APOL5, CFAP107, TERB1, OR10G2, CHCHD2P5, TMEM232, UGT1A5, MYO15A, NARS1P2, RP11-481N16.1, SLC6A13,
CTB-186H2.2, MTND4P11, PKD1L2, KRT8P1, INO80C, RP11-386G11.11, AC010731.4, KANSL1, KRTAP10-7, KNG1, CADPS, RP11-310N16.1, CFAP221, AOPEP, RP11-455B2.9, OPRD1, ASPA, RP11-331G2.6, FBXO15, CTC-457E21.10, FBXO48, FCRL3, ZDHHC24, LRMDA, NIPA2P1,
KRTAP9-8, DISP2, ZNF382, RP11-359H3.4, TSPAN19, RPS6KL1, RP11-731C17.1, WNT9B, MGAT4C, RBM22P2, UTP11, RP11-368J21.3, CNDP1, IGHVII-43-1D, RP11-427E4.1, TOMM22P1, OR4C1P, HELB, TP63, PLPP2, DMKN, CTD-2535P7.1, NUMBL, DEFB106A, LYPD5,
MTCO2P25, OR10J5, CMC2, CYP4F11, FMN1, SEMA3E, AC092578.1, BRD7P6, LAGE3P1, TTC4P1, TMEM97P1, OACYLP, ERBB2, LINC02898, SLC52A1, DCTN3, RP11-333E13.4, RP1-66C13.4, RND1, LIMK1, HAMP, RP11-179H18.8, RIMS2, FAM227A, DOC2A
